negative regulation of Rho guanyl-nucleotide exchange factor activity
Rattus norvegicus, Gene Ontology annotations

Any process that stops, prevents or reduces the frequency, rate or extent of Rho guanyl-nucleotide exchange factor activity.

Identifier: GO:2001107
Synonyms: negative regulation of Rho guanine nucleotide exchange factor; negative regulation of RhoGEF
Parent terms: is a negative regulation of guanyl-nucleotide exchange factor activity
Aspect: biological process
Evidence codes: ISS sequence or structural similarity

Genes annotated directly (1):
- Ripor2 (RHO family interacting cell polarization regulator 2): involved in, ISS
